Organism: Mus musculus
Source: Rat Genome Database disease ontology annotations
Evidence codes: IAGP association of genotype and phenotype; ISO sequence orthology

Genes annotated directly (11):
- Abcd1 (ATP-binding cassette, sub-family D member 1): IAGP from MouseDO; ISO from OMIM; ISO from ClinVar PMID:1; 1 more | susceptibility, ISO PMID:8048932
- Acsbg1 (acyl-CoA synthetase bubblegum family member 1): ISO PMID:15800013
- Hmox1 (heme oxygenase 1): ISO from CTD PMID:16319717
- Ifng (interferon gamma): ISO from CTD PMID:16319717
- Mmp10 (matrix metallopeptidase 10): severity, ISO PMID:23185624
- Mmp2 (matrix metallopeptidase 2): ISO PMID:23185624
- Mmp9 (matrix metallopeptidase 9): ISO PMID:23185624
- Pex13 (peroxisomal biogenesis factor 13): ISO from CTD PMID:10441568
- Pex26 (peroxisomal biogenesis factor 26): ISO from CTD PMID:12851857
- Sod2 (superoxide dismutase 2, mitochondrial): ISO from CTD PMID:16319717
- Timp1 (tissue inhibitor of metalloproteinase 1): severity, ISO PMID:23185624

Further genes annotated to more specific terms (2):
- Pex5 (peroxisomal biogenesis factor 5)
- Acox1 (acyl-Coenzyme A oxidase 1, palmitoyl)

Disease: adrenoleukodystrophy
A leukodystrophy that disrupts the breakdown of very-long-chain fatty acids resulting in progressive brain damage, failure of the adrenal glands and eventually death.
Identifier: DOID:10588
Synonyms: Addison disease and cerebral sclerosis; ALD; ALD (adrenoleukodystrophy); Bronze Schilder disease; diffuse sclerosis; Encephalitis periaxialis concentrica
Parent terms: is a X-linked recessive disease; is a leukodystrophy; is a Metabolic Brain Diseases, Inborn; is a X-Linked Intellectual Developmental Disorders; is a Adrenal Insufficiency; is a peroxisomal disease
Child terms with annotated genes: peroxisomal acyl-CoA oxidase deficiency (1); peroxisome biogenesis disorder 2B (1)
